Organism: Mus musculus
Source: Enrichr library MGI Mammalian Phenotype Level 4 2024
Set type: genes associated with a phenotype
Resource: http://www.informatics.jax.org/

Genes (34):
Dgkd, Acer1, Ctnna1, Jdp2, Ifng, Cdkn1a, Itgb4, Thbs1, Abhd5, Chuk, F2rl1, Il4, Mir205, Jup, Gata1, Cdkn2a, Cd47, Gsdma, Cdh5, Wdr48, Zdhhc21, Sgpp1, Ltc4s, Adamts17, Snap29,
Klk6, Col5a2, Scd1, Nin, TP63, Rassf9, Fbn1, Tgm3, Slc27a4

Gene set: Abnormal Skin Physiology MP:0005501
